Compounds and their targets, Probes & Drugs
Organism: Homo sapiens

PD224662: GSK3B (covalent; biochemical pActivity 5.17)
PD224661: GSK3B (covalent; biochemical pActivity 5.18)
PD224665: GSK3B (covalent; biochemical pActivity 5.19)
PD224668: GSK3B (covalent; biochemical pActivity 5.21)
PD224675: GSK3B (covalent; biochemical pActivity 5.21)
PD136224: GSK3B (covalent; biochemical pActivity 5.22)
PD224672: GSK3B (covalent; biochemical pActivity 5.22)
PD224676: GSK3B (covalent; biochemical pActivity 5.24)
PD136225: GSK3B (covalent; biochemical pActivity 5.3)
PD136239: GSK3B (covalent; biochemical pActivity 5.3); PTPN1 (covalent; biochemical pActivity 4.09); CTSB (covalent)
PD136236: GSK3B (covalent; biochemical pActivity 5.3); PTPN1 (covalent; biochemical pActivity 4.85)
PD224660: GSK3B (covalent; biochemical pActivity 5.31)
PD224667: GSK3B (covalent; biochemical pActivity 5.32)
PD169498: GSK3B (covalent; biochemical pActivity 5.38)
PD169490: GSK3B (covalent; biochemical pActivity 5.39)
PD224663: GSK3B (covalent; biochemical pActivity 5.4)
PD136231: GSK3B (covalent; biochemical pActivity 5.52)
PD224671: GSK3B (covalent; biochemical pActivity 5.55)
PD136219: GSK3B (covalent; biochemical pActivity 5.6)
PD136235: GSK3B (covalent; biochemical pActivity 5.6)
PD224664: GSK3B (covalent; biochemical pActivity 5.6)
PD169492: GSK3B (covalent; biochemical pActivity 5.61)
PD169500: GSK3B (covalent; biochemical pActivity 5.65)
PD136223: GSK3B (covalent; biochemical pActivity 5.7)
PD169493: GSK3B (covalent; biochemical pActivity 5.74)
PD136226: GSK3B (covalent; biochemical pActivity 5.82)
GSK-3 Inhibitor 5: GSK3B (covalent; biochemical pActivity 5.82)
PD136221: GSK3B (covalent; biochemical pActivity 6.0)
PD136222: GSK3B (covalent; biochemical pActivity 6.0)
PD136233: GSK3B (covalent; biochemical pActivity 6.0)
PTP Inhibitor II: GSK3B (covalent; biochemical pActivity 6.0); PTPN1 (covalent)
PD169499: GSK3B (covalent; biochemical pActivity 6.11)
PD136216: GSK3B (covalent; biochemical pActivity 6.24)
PD136220: GSK3B (covalent; biochemical pActivity 6.3)
PD136232: GSK3B (covalent; biochemical pActivity 6.3)
PD138511: GSK3B (covalent; biochemical pActivity 6.3)
PD169495: GSK3B (covalent; biochemical pActivity 6.59)
PD169494: GSK3B (covalent; biochemical pActivity 6.89)
PD169501: GSK3B (covalent; biochemical pActivity 6.96)
PD169496: GSK3B (covalent; biochemical pActivity 7.07)
